Organism: Drosophila melanogaster
Source: Alliance of Genome Resources curated wild-type expression

Genes expressed here (3):
- ato (atonal): (pupal stage P7, in situ reporter) PMID:14706701
- pros (prospero): (pupal stage P5(ii), immunohistochemistry) PMID:12606283
- svp (seven up): (pupal stage P5(ii), in situ reporter) PMID:12606283

Further genes annotated to more specific terms (3):
- Ir21a (Ionotropic receptor 21a)
- Ir25a (Ionotropic receptor 25a)
- Ir40a (Ionotropic receptor 40a)

Structure: coeloconic sensillum
A general name for various olfactory or gustatory sense organs of conical shape in which the external process is sunken in a cavity of the body wall. Usually found in the extra-oral cavity or other mouthparts.
Identifier: FBbt:00005190
Synonyms: sensillum coeloconicum
Parent terms: is a chemosensory sensory organ; is a eo-type sensillum
Child terms with annotated genes: sensillum of sacculus chamber II (3)
